impaired behavioral response to nicotine
Rattus norvegicus, Rat Genome Database, Mammalian Phenotype annotations

decreased sensitivity to nicotine resulting in a behavioral response, such as induced hyperactivity or stereotypic behavior, or increased dosage threshold for the appearance of the behavioral response

Identifier: MP:0009756
Synonyms: impaired behavioural response to nicotine
Parent terms: is a impaired behavioral response to addictive substance; is a abnormal behavioral response to nicotine

Genes whose perturbation gives this phenotype (1):
- Chrna5 (cholinergic receptor nicotinic alpha 5 subunit): PMID:30293722
